Organism: Homo sapiens
Source: Enrichr library PFOCR Pathways 2023
Set type: genes read from a pathway figure of a published paper
Resource: https://pfocr.wikipathways.org/

Genes (9):
IL21, IL6, STAT3, PLD1, MTOR, SRC, MYC, CDA, CD40

Gene list: PMC2848307 F1
Study: PMC2848307
